# phagocyte bactericidal dysfunction

Organism: Xenopus laevis
Source: Alliance of Genome Resources disease annotations
Evidence codes: IEA electronic annotation

A primary immunodeficiency disease where phagocytes have a diminished ability to fight bacterial infection.

Associated genes (2):
- cyba.L (cytochrome b-245 alpha polypeptide L homeolog): implicated via orthology, IEA based on CYBA (Hsa)
- cyba.S (cytochrome b-245 alpha polypeptide S homeolog): implicated via orthology, IEA based on CYBA (Hsa)

Further genes annotated to more specific terms (26):
- cybb.L (cytochrome b-245, beta polypeptide L homeolog)
- cybc1.L (cytochrome b-245 chaperone 1 L homeolog)
- dock8.L (dedicator of cytokinesis 8 L homeolog)
- ifng.L (interferon gamma L homeolog)
- ifng.S (interferon gamma S homeolog)
- il4r.L (interleukin 4 receptor L homeolog)
- il4r.S (interleukin 4 receptor S homeolog)
- il6r.L (interleukin 6 receptor L homeolog)
- il6r.S (interleukin 6 receptor S homeolog)
- il6st.L (interleukin 6 cytokine family signal transducer L homeolog)
- il6st.S (interleukin 6 cytokine family signal transducer S homeolog)
- lyst.L (lysosomal trafficking regulator L homeolog)
- ncf1.L (neutrophil cytosolic factor 1 L homeolog)
- ncf1.S (neutrophil cytosolic factor 1 S homeolog)
- ncf2.L (neutrophil cytosolic factor 2 L homeolog)
- ncf4.L (neutrophil cytosolic factor 4 L homeolog)
- ncf4.S (neutrophil cytosolic factor 4 S homeolog)
- rag1.L (recombination activating gene 1 L homeolog)
- rag1.S (recombination activating gene 1 S homeolog)
- rag2.S (recombination activating gene 2 S homeolog)
- stat3.L (signal transducer and activator of transcription 3 gene 1 L homeolog)
- stat6.L (signal transducer and activator of transcription 6 L homeolog)
- stat6.S (signal transducer and activator of transcription 6 S homeolog)
- tlr9.L (toll like receptor 9 L homeolog)
- tyk2.L (tyrosine kinase 2 L homeolog)
- znf341.L (zinc finger protein 341 L homeolog)

Identifier: DOID:3262
Synonyms: phagocyte bactericidal dysfunctions; phagocytic dysfunction
Parent terms: is a primary immunodeficiency disease; is a leukocyte disease
Child terms with annotated genes: hyper IgE syndrome (12); immunodeficiency 34 (1); Chediak-Higashi syndrome (1); chronic granulomatous disease (15)
